Decreased Exploration In New Environment (MP:0001417)
Mus musculus, Enrichr library KOMP2 Mouse Phenotypes 2022

Set type: genes associated with a phenotype
Resource: https://www.mousephenotype.org/

Genes (319):
Gigyf2 Otud3 Tyw1 Dtnbp1 Tram1 Capn12 Prg4 Cct3 Kynu Hcn1 Eya3 Trh Tg Dhx16 Spn Ehmt2 Prdm12 Smad3 Stard10 Jak3 Sh3rf1 Foxred2 Rnf44 Slc8b1 Shank1
Cyp7a1 Atp6v1c1 Arl2bp Gatm Dnajc5b Atg2b Nhs Kdm3b Abhd3 Pstpip2 Uqcrc1 Slc46a3 C8a Mpst Tenm1 Fgd3 Slc44a3 Glrb Cdkn1b Ehmt1 Cdk12 Ttl Dcaf12 Bach2 L2hgdh
Fam161a Syt7 Ube3a Cyp19a1 Uroc1 Cbr3 Duox2 Cct5 Nav2 Usp29 Thoc6 Stim1 Adipor1 Gsta4 Fpr3 Fer Dlg4 Prdm5 Prickle4 Bok Adnp2 Aqp1 Bzw2 Cystm1 Zfyve19
Ctsa Rnf135 Cers5 Ppp2r5c Atp8b1 Tmed6 Bnc2 Slc17a8 Parp4 Atp2b4 Cth Ppp2r5e Bcl2l15 Stt3b Kcnn4 Cyb5d2 Il18rap Carmil3 Bbs4 Rnf115 Accsl Dguok Sack1h Aspscr1 Nemp2
Acsm1 Elovl4 Unc45a Syk Chst14 Stxbp5 Ube3c Epdr1 Rfxank Pkn2 Cdk5rap3 Lepr Eftud2 Ccnt1 Mapt Krt86 Wdr11 Krt8 Hgsnat Cacna2d1 Vps13b Morc3 Nectin4 Elmod2 Adk
Tti2 Plcb4 Cyp27b1 Tpo Slc25a15 Gria1 Fam53c Armcx1 Tox3 Ankrd65 Nrsn1 Tpgs2 Clptm1 F2 Lep Lrrtm1 Cd5l Il2ra Mettl14 Mboat2 Plau Bnip1 Nsd3 Npc1 Rtraf
Trarg1 Dtx1 Cfap57 Lama1 Otud1 P2rx5 Bccip Ptms Cdc27 Scn8a Iqgap1 Art1 Dlgap1 Actl6a Pcdha9 Areg Mapk11 Ino80 Cerkl Mgat1 Myh1 Mfng Atp6v0b Setd2 Fads1
Gbx1 Ints6l Baz1a Asb7 Cnrip1 Clptm1l C2cd2l Mbd5 Cdk8 Elapor1 Sertad3 Sh3gl2 Cx3cl1 Prkag2 Isca1 Sun2 Unc80 Slc5a5 Syt9 Bscl2 Gsk3a Hhatl Mmaa Cpe Cited4
B3galt1 Fzd1 Atad2b Zbtb48 Crx Pah Ccdc124 Hnrnpr Cfap418 Nars2 Prss55 Ccdc9b Lin28b Cecr2 Chp2 Ubac2 Cox7a2l Cdyl2 Bmp10 Zbed4 Slc2a5 Rasa3 Sema3f Aspa Ky
Tm4sf20 Atp13a3 Kcnd3 Nae1 Dnal4 Spg11 Tox2 Abhd4 Rufy4 Cyld Mgst2 Cyb561 Usp31 Flnc Ap4e1 Ccdc186 Ppp1cb Pgam5 Tiam1 Pacs1 Trpc1 Pitx3 Cbarp Marchf6 Pebp1
Bri3 Otub1 Poc5 Nab2 Arg2 Notum Ebna1bp2 P2rx2 Lnpep Hif1an Cyrib Kcnt1 Ncam2 Wee2 Hecw1 Plcd4 Alg6 Rnf10 Fam3b Pspc1 Zc2hc1a Ckb Nxn Gad2 Thra
Kif1b Tent5a Retreg1 Relch Maz Itsn1 Slc4a1ap Zbtb12 Dlat Cib3 Pfdn1 Fuca1 Zmiz2 Serac1 Crybg1 Rab3ip Radil Med25 Gabra2 Sgsh Mtif3 Apoc4 Fbxo9 Ablim3 Plaat5
Rapgef2 Arid1b Dennd5b Sptb Fndc3a Ipo8 Tmprss6 Ubn2 Xkr4 Atn1 Chst5 Itch Zfhx4 Colec10 Mllt6 Parp8 Ppie Crip3 Hdac1
